Schwann Cell, heart
Homo sapiens, Human Reference Atlas ASCT+B tables

Located in: cardiac muscle of right atrium; cardiac muscle of left atrium; epicardium
Organ: heart

Gene markers (5):
NRXN1 NRXN3 PLP1 S100 SOX10
